Organism: Mus musculus
Source: Gene Ontology annotations
Aspect: molecular function
Evidence codes: IEA electronic annotation; ISO sequence orthology

Genes annotated directly (1):
- Rps3 (ribosomal protein S3): enables, IEA; ISO

GO term: oxidized pyrimidine DNA binding
Binding to a DNA region containing an oxidized pyrimidine residue.
Identifier: GO:0032358
Synonyms: oxidised pyrimidine DNA binding; oxidized pyrimidine base DNA binding; oxidized pyrimidine nucleobase DNA binding
Parent terms: is a oxidized DNA binding
